Organism: Mus musculus
Source: Gene Ontology annotations
Aspect: molecular function
Evidence codes: IEA electronic annotation; ISO sequence orthology; ISS sequence or structural similarity

Genes annotated directly (2):
- Ano9 (anoctamin 9): enables, IEA; ISO
- Cftr (CF transmembrane conductance regulator): enables, ISS; IEA; ISO

Genes annotated directly: enables, ISO (5):
Stx1a, Stx7, Stx8, Vamp8, Vti1b

GO term: chloride channel inhibitor activity
Binds to and stops, prevents, or reduces the activity of a chloride channel.
Identifier: GO:0019869
Parent terms: is a ion channel inhibitor activity; is a chloride channel regulator activity
